# cellular response to stress

Organism: Escherichia coli K-12
Source: Gene Ontology annotations
Aspect: biological process
Further genes annotated only to more specific terms: 417
Evidence codes: IEA electronic annotation; IEP expression pattern; IMP mutant phenotype

Any process that results in a change in state or activity of a cell (in terms of movement, secretion, enzyme production, gene expression, etc.) as a result of a stimulus indicating the organism is under stress. The stress is usually, but not necessarily, exogenous (e.g. temperature, humidity, ionizing radiation).

Genes annotated directly (6):
- rmf (ribosome modulation factor): involved in, IEP PMID:19767843
- elaB (tail-anchored inner membrane protein ElaB): acts upstream of or within, IMP PMID:28242719
- ghrA (glyoxylate/hydroxypyruvate reductase A): acts upstream of or within, IEP PMID:19767843
- blr (beta-lactam resistance protein): acts upstream of or within, IMP PMID:19734312
- alaE (L-alanine exporter): involved in, IEP PMID:19767843
- rseP (intramembrane zinc metalloprotease RseP): involved in, IEA

Identifier: GO:0033554
Parent terms: is a response to stress; is a cellular response to stimulus
Child terms with annotated genes: DNA damage response (278); cellular response to starvation (42); cellular response to heat (16); cellular response to topologically incorrect protein (2); cellular response to cell envelope stress (20); DNA protection (1); regulation of translation in response to stress (3); cellular response to chemical stress (66); cellular response to cold (5); cellular detoxification of nitrogen compound (1); cellular response to anoxia (2); cellular response to hypoxia (1); cellular stress response to acid chemical (4)
